# HIST1H1B

Organism: Homo sapiens
Source: miEAA, miRTarBase mature

microRNAs (18):
- hsa-miR-6822-3p
- hsa-miR-1-3p
- hsa-miR-1276
- hsa-miR-4766-5p
- hsa-miR-1227-5p
- hsa-miR-4260
- hsa-miR-4489
- hsa-miR-34a-5p
- hsa-miR-185-3p
- hsa-miR-5693
- hsa-miR-760
- hsa-miR-8057
- hsa-miR-3615
- hsa-miR-4283
- hsa-miR-146a-3p
- hsa-miR-450a-2-3p
- hsa-miR-5572
- hsa-miR-193b-3p
